Organism: Homo sapiens
Source: Enrichr library Tissue Protein Expression from ProteomicsDB
Set type: proteins with high abundance in a cell line or tissue by mass spectrometry
Resource: https://www.proteomicsdb.org/

Genes (301):
ABCC8, ABCD2, ACTRT3, ADAM2, ADAM30, ADAMTS10, ADCY4, ADCY6, AHR, AIRIM, AK8, ALMS1, ANKK1, ANKRD33, ANXA2P2, APOBEC3B, ARHGAP20, ARHGAP24, ART3, ASTE1, ATCAY, ATF3, ATP1B4, ATXN3L, B3GALNT1,
B3GNT5, BANP, BCL2L11, BEND3, BMAL1, BMP2KL, BTC, C1GALT1C1, C21orf58, C6orf163, CA9, CACNA1I, CAMKMT, CAMKV, CAPN3, CARD9, CASS4, CCDC197, CCL28, CD69, CDC14B, CDC20B, CDHR3, CDK8, CENPL,
CENPO, CEP19, CEP63, CHADL, CHST12, COL4A4, CREB3L4, CRISPLD1, CSF1, CXCL10, CYP1A1, CYP26B1, CYP4F2, CYP8B1, DAZL, DDX4, DEPDC1, DHX58, DMTF1, DSCAM, DUSP15, DUSP9, E2F2, E4F1, EBPL,
EGFL7, EHF, EN1, EPHX4, ERVK-5, FAM107A, FAM180A, FBLN7, FBXL7, FBXO9, FIGN, FKBPL, FKTN, FLYWCH1, FOLR1, FRS2, FRZB, FSD1L, FSTL4, FZD1, FZR1, GABRA5, GALNT14, GAS2L3, GCNT2P1,
GHR, GJB2, GK5, GLDN, GLI4, GNG11, GRM2, GRM3, GRM5, GRM6, GUCA1A, HINFP, HNF4G, HOXC10, HOXC12, HTRA3, IFT43, IKBKE-AS1, IKZF5, INS, IRF2, JRK, KAT6A, KCNF1, KCTD7,
KCTD9, KERA, KIF18B, KLHDC8A, KRTAP19-7, KRTAP2-4, KRTAP4-1, KRTAP7-1, LATS2, LBH, LCE3D, LINC00313, LMOD2, LMOD3, LONRF1, LRP12, LYPD5, MAGEB1, MAGEB10, MID2, MIS18A, MITF, MKRN4P, MMD2, MMP10,
MNX1, MPHOSPH9, MSH4, MTBP, MUTYH, MXD1, MYO15B, NCR3LG1, NEFH, NEU3, NIPAL4, NKX3-1, NLRP3, NPAS1, NPBWR2, NPHP3, NPR3, NTN1, NYNRIN, ODF2L, OR10C1, OR2A12, OR2A5, OR2B2, OR5AC1,
OR7D4, OTUD3, PAPOLB, PAX1, PCDHB11, PCDHGA7, PCDHGB2, PCGF1, PDZRN3, PEG3, PEX12, PEX26, PGBD5, PHF20L1, PI15, PIGZ, PILRB, PKD1L3, PLEKHH3, POC1B, PODNL1, PRDM10, PRICKLE3, PRMT2IP, PRR9,
PRRT2, PRSS1, PRTG, PSD2, PTCD2, PTCHD1, PTF1A, RAB36, RANBP17, RASGRP4, RBM18, REC8, RIN2, RNPEPL1, RPP21, RUBCN, SAP30L, SEMA3F, SERGEF, SETD6, SGK3, SH2B3, SH2D6, SHISA3, SLC25A39,
SLC25A41, SLC8A2, SLCO2B1, SLFN13, SNAP47, SNAPC3, SNPH, SOSTDC1, SPDEF, SPMIP2, SRY, STAG3, STIL, STX1A, SV2B, TAF5L, TBC1D14, TBX21, TERB2, TESMIN, TFDP2, THEMIS2, TM2D2, TMCO6, TMEM116,
TMEM129, TMEM150C, TMEM270, TMEM62, TMTC1, TNR, TRAF3, TRBC2, TRIM66, TRPV3, TTC6, TTLL8, TUBA4B, UBXN2B, UNC45B, USF2, USP26, USP54, VANGL2, VN1R3, VPREB1, WDR90, WNT4, YPEL1, ZBED2,
ZBTB10, ZBTB41, ZBTB5, ZFP62, ZKSCAN4, ZNF101, ZNF121, ZNF142, ZNF146, ZNF16, ZNF189, ZNF2, ZNF260, ZNF276, ZNF287, ZNF408, ZNF507, ZNF568, ZNF623, ZNF667, ZNF691, ZNF696, ZNF76, ZNF771, ZNF879,
ZNG1B

Gene list: HCC-1599
